Organism: Rattus norvegicus
Source: TISSUES (Jensen lab), experiments channel; confidence from 1 to 5 (part 2 of 4)
Aspect: BrendaTissueOBO

Genes annotated directly: confidence 1, BodyMap, continued:
Rorc, Rp2, Rp9, Rpain, Rpap1, Rpgr, Rpgrip1l, Rpl17-ps16, Rpl23al4, Rpl26-ps13, Rpp30, Rpp38, Rpp40, Rprd1a, Rprd1b, Rps10l1-2, Rps12l1, Rps19bp1, Rps27a-ps28, Rps4x-ps13, Rps6ka2, Rps6ka4, Rps6ka5, Rps6kc1, Rptor,
Rpusd1, Rpusd3, Rpusd4, Rragc, Rras, Rras2, Rrbp1, Rreb1, Rrm2b, Rrp12, Rrp15, Rrp1b, Rrp7a, Rrp8, Rrp9, Rrs1, Rskr, Rsl1d1, Rsu1, RT1-A2, RT1-CE1, RT1-CE15, RT1-CE3, RT1-Db2, RT1-DOa,
RT1-DOb, RT1-Ha, RT1-M2, RT1-T24-1, RT1-T24-3, Rtca, Rtf1, Rtkn2, Rtl6, Rtn4ip1, Rtn4rl1, Rtp4, Rttn, Rubcnl, Rufy1, Rufy3, Rundc1, Rusf1, Rwdd1, Rwdd2a, Rwdd2b, Rxra, Rxrb, Rxylt1, Rybp,
S100a11, S100a13, S100a3, S100a5, S1pr2, S1pr3, S1pr4, Saal1, Sac3d1, Sack1d, Safb2, Samd8, Samhd1, Samsn1, Sap130, Sap25, Sap30, Sap30bp, Sapcd2, Sars2, Sash1, Sass6, Sav1, Saysd1, Sbf2,
Sbno2, Sc5d, Scamp4, Scap, Scaper, Scel, Scimp, Sclt1, Scly, Scmh1, Scml4, Scnm1, Sco1, Scrib, Scrn2, Scrn3, Scyl2, Sdad1, Sdc2, Sdccag8, Sdf2l1, Sdhaf3, Sdhaf4, Sec14l1, Sec14l2,
Sec22a, Sec22c, Sec23a, Sec23ip, Sec24a, Sec24b, Sec24d, Sec61a2, Sec63, Selenon, Sema3c, Sema4a, Sema4b, Sema4d, Senp1, Senp2, Senp8, Sephs1, Sepsecs, Septin10, Septin11, Serac1, Serf1, Sergef, Serinc2,
Serinc4, Serpina3l, Serpinb6a, Serpind1, Serpine2, Serpinf1, Sertad1, Sertad2, Sertad3, Sesn2, Sestd1, Setd3, Setd4, Setd6, Setdb2, Setl2, Setmar, Sf3a2, Sf3b4, Sfi1, Sfmbt1, Sfrp2, Sfswap, Sft2d2, Sft2d3,
Sftpc, Sfxn4, Sgcb, Sgcg, Sgms1, Sgo1, Sgo2, Sgpp1, Sgsh, Sgsm2, Sgsm3, Sh2b2, Sh2d2a, Sh2d4a, Sh3bgrl2, Sh3bp1, Sh3bp2, Sh3d19, Sh3glb2, Sh3pxd2a, Sh3rf1, Shd, Shf, Shfl, Shkbp1,
Shld1, Shpk, Shq1, Shtn1, SH_RAT, Siae, Siah1, Siah2, Sigirr, Sik1, Sik3, Sil1, Simc1, Sinhcaf, Siral2, Sirt3, Sirt5, Sirt6, Siva1, Six1, Ska1, Ska2, Skint1, Slain1, Slain2,
Slamf7, Slamf9, Slc10a1, Slc10a7, Slc12a9, Slc15a3, Slc16a4, Slc18a2, Slc19a2, Slc20a2, Slc22a17, Slc22a23, Slc23a2, Slc25a13, Slc25a15, Slc25a16, Slc25a19, Slc25a2, Slc25a23, Slc25a24, Slc25a25, Slc25a32, Slc25a33, Slc25a35, Slc25a37,
Slc25a38, Slc25a40, Slc25a42, Slc25a43, Slc25a44, Slc25a46, Slc25a51, Slc26a1, Slc26a11, Slc26a2, Slc26a6, Slc27a3, Slc27a4, Slc29a3, Slc2a3, Slc2a9, Slc30a1, Slc30a5, Slc30a6, Slc30a7, Slc31a1, Slc31a2, Slc33a1, Slc35a2, Slc35a5,
Slc35b2, Slc35c1, Slc35c2, Slc35d2, Slc35d4, Slc35e1, Slc35e2b, Slc35e3, Slc35e4, Slc35f5, Slc35f6, Slc36a1, Slc36a2, Slc36a4, Slc37a1, Slc37a3, Slc38a12, Slc38a6, Slc38a9, Slc39a10, Slc39a13, Slc39a14, Slc39a3, Slc39a6, Slc39a8,
Slc39a9, Slc40a1, Slc41a1, Slc41a3, Slc43a2, Slc45a4, Slc46a2, Slc46a3, Slc49a4, Slc4a1ap, Slc4a4, Slc50a1, Slc51a, Slc52a2, Slc5a10, Slc61a1, Slc66a1, Slc66a3, Slc67a2, Slc6a6, Slc75a1, Slc7a7, Slc8b1, Slc9a6, Slc9a7,
Slc9a8, Slco1b2, Slco3a1, Slco5a1, Slf1, Slf2, Slfnl1, Slirp, Sln, Slx1b, Slx4, Smad3, Smagp, Smap1, Smarca2, Smco4, Smg8, Smg9, Smim1, Smim13, Smim18, Smim19, Smim26, Smim3, Smim5,
Smim8, Smoc2, Smox, Smpd1, Smpd4, Sms, Smug1, Smurf1, Smyd4, Smyd5, Snap47, Snapc1, Snapc2, Snapc4, Snapc5, Snrnp35, Snrpf, Sntb1, Sntb2, Snupn, Snx10, Snx11, Snx12, Snx13, Snx15,
Snx16, Snx18, Snx19, Snx27, Snx29, Snx30, Snx32, Snx33, Snx7, Snx8, Snx9, Soat1, Socs2, Socs4, Socs5, Socs6, Sod3, Sorbs1, Sos2, Sowahc, Sox6, Spag5, Spag7, Spart, Spata1,
Spata13, Spata2, Spata6, Spata7, Spata9, Spats2l, Spc24, Speer4cl5, Spen, Spg7, Sphk1, Sphk2, Spi1, Spib, Spic, Spice1, Spidr, Spin1, Spindoc, Spint1, Spmip1, Spns1, Spns3, Spout1, Spp1,
Sppl3, Spred1, Spred2, Spring1, Sprtn, Spry1, Spry4, Spryd3, Spryd4, Spryd7, Spsb1, Sptlc2, Spty2d1, Sqor, Src, Srcap, Srf, Srfbp1, Srgap2, Srp14, Srp68, Srp72, Srpx, Srr, Srrd,
Srsf9, Srxn1, Ssbp4, Ssh1, Ssh3, St3gal3, St3gal6, St6galnac2, St6galnac4, St6galnac6, St7l, Stam2, Star, Stard10, Stard4, Stard5, Stard6, Stau2, Steap4, Stim2, Stimate, Sting1, Stk11ip, Stk3, Stk35,
Stk38l, Stk40, Stn1, Stoml1, Ston2, Strada, Stradb, Stx16, Stx17, Stx18, Stx2, Stx3, Stxbp1, Stxbp4, Stxbp5, Sufu, Sugp2, Sulf1, Sulf2, Sumf1, Sumf2, Sun1, Suox, Supt3h, Supt7l,
Susd3, Susd6, Suv39h1, Suv39h2, Swap70, Swsap1, Swt1, Syce1l, Syce2, Sympk, Sync, Syne3, Synj2bp, Syt17, Sytl1, Sytl3, Syvn1, Szt2, Tab3, Tacc1, Tacc2, Taco1, Tada1, Tada2a, Tada2b,
Tada3, Taf11, Taf12, Taf1c, Taf4b, Taf5, Taf5l1, Taf6l, Taf8, Tagap, Tamalin, Tamm41, Tango6, Taok3, Tarbp2, Tars3, Tas1r1, Tasl, Tasp1, Tatdn1, Tatdn3, Tbc1d1, Tbc1d10a, Tbc1d13, Tbc1d14,
Tbc1d16, Tbc1d17, Tbc1d19, Tbc1d25, Tbc1d30, Tbc1d31, Tbc1d4, Tbc1d5, Tbc1d7, Tbc1d8, Tbc1d9, Tbcc, Tbccd1, Tbck, Tbl2, Tbl3, Tbrg1, Tbxas1, Tcaim, Tcea2, Tceanc, Tceanc2, Tchp, Tcirg1, Tcof1,
Tcp11l1, Tctn1, Tdrd3, Tdrd5, Tdrkh, Tead1, Tead3, Tec, Tecpr1, Tecpr2, Tecta, Tedc1, Tedc2, Tefm, Tek, Tektip1, Telo2, Tenm3, Tent4b, Tent5a, Tent5c, Tepsin, Terf2, Terf2ip, Tert,
Tesk2, Tet1, Tet2, Tet3, Tex2, Tex264, Tex30, Tfap4, Tfb2m, Tfcp2, Tfcp2l1, Tfe3, Tfeb, Tfg, Tfip11, Tgds, Tgfb1, Tgfbrap1, Tgif1, Tgif2, Tgm2, Tgs1, Tha1, Thada, Thap11,
Thap2, Thap3, Thap4, Thap7, Thbd, Thbs1, Them6, Themis2, Thg1l, Thnsl1, Thnsl2, Thoc6, Thtpa, Thumpd2, Tiam1, Ticrr, Tie1, Tifa, Tifab, Tigd2, Timcc, Timd2, Timm10, Timm21, Timm22,
Timm8b, Timmdc1, Tiparp, Tipin, Tipinl1, Tirap, Tjap1, Tk2, Tkfc, Tlcd1, Tlcd2, Tlcd3a, Tle3, Tlnrd1, Tlr12, Tlr3, Tlr7, Tlr8, Tm2d1, Tm2d2, Tm2d3, Tm4sf1, Tm6sf1, Tm7sf3, Tm9sf1,
Tma16, Tmbim1, Tmcc1, Tmcc3, Tmco1, Tmco4, Tmco6, Tmed1, Tmed3, Tmed4, Tmed8, Tmem100, Tmem109, Tmem11, Tmem115, Tmem116, Tmem119, Tmem120b, Tmem127, Tmem129, Tmem132a, Tmem135, Tmem138, Tmem140, Tmem141,
Tmem143, Tmem14a-2, Tmem150b, Tmem150c, Tmem160, Tmem161a, Tmem161b, Tmem167b, Tmem170a, Tmem170b, Tmem175, Tmem177, Tmem179, Tmem18, Tmem181, Tmem184b, Tmem184c, Tmem185a, Tmem185b, Tmem186, Tmem19, Tmem192, Tmem203, Tmem204, Tmem209,
Tmem216, Tmem218, Tmem219, Tmem222, Tmem234, Tmem242, Tmem245, Tmem248, Tmem250, Tmem254, Tmem256, Tmem260, Tmem263, Tmem267, Tmem268, Tmem273, Tmem33, Tmem35b, Tmem38b, Tmem39a, Tmem39b, Tmem42, Tmem45b, Tmem50b, Tmem51,
Tmem60, Tmem62, Tmem63a, Tmem63b, Tmem64, Tmem65, Tmem68, Tmem70, Tmem80, Tmem81, Tmem86a, Tmem86b, Tmem87b, Tmem9, Tmem94, Tmem97, Tmem9b, Tmlhe, Tmt1a, Tmtc3, Tmtc4, Tmub1, Tmub2, Tmx4, Tnfaip1,
Tnfaip2, Tnfaip8l1, Tnfrsf11b, Tnfrsf12a, Tnfrsf13b, Tnfrsf13c, Tnfrsf18, Tnfrsf1a, Tnfrsf1b, Tnfrsf25, Tnfrsf26, Tnfrsf4, Tnfrsf8, Tnfrsf9, Tnfsf10, Tnfsf12, Tnfsf8, Tnik, Tnip2, Tnk1, Tnks, Tnnc1, Tnnc2, Tnni2, Tnnt2,
Tob1, Tob2, Toe1, Tollip, Tom1l1, Tomm40l, Top1mt, Top3a, Top3b, Topors, Tor1a, Tor1aip2, Tor1b, Tor2a, Tor3a, Tor4a, Tp53bp1, Tp53bp2, Tp53i13, Tp53i3, Tp53inp2, Tp53rka, Tp53rkb, Tpcn2, Tpd52l1,
Tpd52l3, Tpgs1, Tpmt, Tppp3, Tpra1, Tprkb-2, Tpst1, Trabd, Tradd, Traf3, Traf5, Traf6, Traip, Trak1, Trak2, Trappc12, Trappc2, Trappc2b, Trappc2l, Trappc4, Trappc5, Trappc6a, Trappc9, Trarg1, Trav12-3,
Trem3, Treml2, Trerf1, Trex1, Triap1, Trib1, Tril, Trim11, Trim13, Trim14, Trim23, Trim24, Trim25, Trim26, Trim29, Trim39, Trim41, Trim44, Trim47, Trim65, Trio, Trip13, Trip4, Trip6, Trmo,
Trmt1, Trmt10a, Trmt10b, Trmt11, Trmt13, Trmt1l, Trmt44, Trmt5, Trmt6, Trmu, Trpm2, Trpt1, Trpv2, Trub1, Tsc1, Tsc22d2, Tsen15, Tsen54, Tsfm, Tshz1, Tslig2, Tspan18, Tspan2, Tspan33, Tspan4,
Tspan5, Tspan6, Tspan7, Tspoap1, Tspy26, Tsr2, Tsr3, Tstd1, Tstd2, Tstd3, Tsx, Ttbk2, Ttc13, Ttc19, Ttc27, Ttc28, Ttc32, Ttc38, Ttc39b, Ttc39c, Ttc4, Ttc7a, Ttf1, Tti1, Tti2,
Ttk, Ttl, Ttll1, Ttll12, Ttll4, Ttll5, Ttn, Tuba8, Tubb3, Tubb6, Tube1, Tubgcp5, Tubgcp6, Tulp3, Tulp4, Tusc2, Tusc3, Tut1, Twnk, Twsg1, Txndc11, Txndc15, Txndc16, Tyk2, Tysnd1,
Tyw1, Tyw2, Tyw3, Tyw5, U2af1l4, Uaca, Uap1, Uap1l1, Uba5, Uba7, Ubac1, Ubald1, Ubap1, Ubash3b, Ube2c, Ube2d1, Ube2e2, Ube2l6, Ube2o, Ube2z, Ube3b, Ube4b, Ubfd1, Ubiad1, Ubn2,
Ubox5, Ubqln2, Ubtd1, Ubtd2, Ubxn2a, Ubxn2b, Ubxn7, Ubxn8, Uchl3, Uchl5, Uckl1, Ufl1, Ufsp1, Ulk1, Ulk3, Unc45a, Unc93b1, Ung, Unk, Upf3a, Upf3b, Uprt, Uqcc1, Uqcc6, Urb1,
Urb2, Urm1, Uros, Usb1, Usf3, Usp10, Usp12, Usp20, Usp28, Usp30, Usp31, Usp32, Usp36, Usp38, Usp40, Usp42, Usp45, Usp46, Usp49, Usp53, Usp54, Usp6nl, Uspl1, Ust, Utp14a,
Utp15, Utp20, Utp23, Utp25, Utp3, Uvrag, Uxs1, Vac14, Vamp4, Vangl2, Vapb, Vars1, Vars2, Vash2, Vbp1, Vcl, Vezt, Vipr2, Vkorc1, Vldlr, Vmac, Vom2r52l1, Vps18, Vps35l, Vps37c,
Vps50, Vps51, Vps53, Vps8, Vps9d1, Vrk2, Vsx1, Vtn, Vwa1, Wars1, Wars2, Wbp1l, Wbp2, Wdfy2, Wdr11, Wdr13, Wdr18, Wdr19, Wdr20, Wdr24, Wdr25, Wdr3, Wdr35, Wdr37, Wdr4,
Wdr41, Wdr44, Wdr45, Wdr46, Wdr47, Wdr5, Wdr53, Wdr59, Wdr5b, Wdr70, Wdr73, Wdr76, Wdr81, Wdr83, Wdr89, Wdr90, Wdr91, Wdsub1, Wee2, Wfdc11, Wfdc2, Wfikkn1, Wfikkn2, Whamm, Whrn,
Wipf2, Wipi2, Wrap53, Wrnip1, Wscd1, Wwc2, Wwc3, Wwox, Wwp1, Wwtr1, Xaf1, Xcr1, Xkr5, Xpa, Xpnpep3, Xpo4, Xpot, Xpr1, Xrcc2, Xrcc3, Xrcc4, Xxylt1, Xylb, Yae1, Yaf2,
Yap1, Yars1, Yars2, Ybey, Ybx2, Yeats2, Yes1, Yipf1, Yipf2, Yipf6, Yju2, Yju2b, Yod1, Ypel1, Ypel2, Yrdc, Ythdc2, Zbed3, Zbp1, Zbtb14, Zbtb17, Zbtb2, Zbtb21, Zbtb22, Zbtb24,
Zbtb25, Zbtb26, Zbtb3, Zbtb34, Zbtb37, Zbtb39, Zbtb4, Zbtb40, Zbtb41, Zbtb43, Zbtb45, Zbtb46, Zbtb48, Zbtb49, Zbtb5, Zbtb7a, Zbtb7b, Zbtb8os, Zbtb9, Zc2hc1a, Zc3h10, Zc3h12a, Zc3h12c, Zc3h12d, Zc3h13,
Zc3h18, Zc3h3, Zc3h6, Zc3h8, Zcchc10, Zcchc3, Zcchc4, Zcrb1, Zdhhc1, Zdhhc13, Zdhhc14, Zdhhc15, Zdhhc21, Zdhhc24, Zdhhc3, Zdhhc7, Zdhhc9, Zeb2, Zer1, Zfand1, Zfand2a, Zfand2b, Zfand4, Zfat, Zfp1,
Zfp105, Zfp113, Zfp12, Zfp120, Zfp128, Zfp133, Zfp136, Zfp14, Zfp142, Zfp143, Zfp157, Zfp169, Zfp182, Zfp189, Zfp213, Zfp219, Zfp251, Zfp260, Zfp267, Zfp273l-ps1, Zfp276, Zfp277, Zfp28, Zfp280c, Zfp282,
Zfp286a, Zfp287, Zfp3, Zfp318, Zfp319, Zfp322a, Zfp324, Zfp329, Zfp346, Zfp35, Zfp354a, Zfp354c, Zfp362, Zfp366, Zfp367, Zfp36l2, Zfp382, Zfp385c, Zfp39, Zfp394, Zfp395, Zfp398, Zfp40, Zfp41, Zfp414,
Zfp422, Zfp438, Zfp451, Zfp458, Zfp46, Zfp496, Zfp507, Zfp511, Zfp512, Zfp512b, Zfp513, Zfp518b, Zfp51l1, Zfp52, Zfp526, Zfp53, Zfp560, Zfp563, Zfp566, Zfp593, Zfp597, Zfp598, Zfp605, Zfp606, Zfp608,
Zfp609, Zfp61, Zfp612, Zfp617, Zfp623, Zfp629, Zfp639, Zfp64, Zfp652, Zfp653, Zfp658, Zfp668, Zfp672, Zfp687, Zfp688, Zfp707, Zfp708, Zfp709l1, Zfp710, Zfp717, Zfp719, Zfp746, Zfp748, Zfp764, Zfp77,
Zfp770, Zfp771, Zfp777, Zfp78, Zfp780b-ps1, Zfp787, Zfp791, Zfp799, Zfp819, Zfp821, Zfp827, Zfp830, Zfp839, Zfp84, Zfp846, Zfp865, Zfp866, Zfp870, Zfp872, Zfp873, Zfp874b, Zfp949, Zfp950, Zfp952, Zfp955a,
Zfp956, Zfp958, Zfp964, Zfpl1, Zfta, Zfyve1, Zfyve16, Zfyve21, Zfyve27, Zfyve9, Zgrf1, Zhx3, Zkscan1, Zmat1, Zmat5, Zmiz1, Zmym6, Zmynd10, Zmynd19, Zmynd8, Znf431l4, Znf48, Znf750, Znf780b, Znf846,
Znf865, Znfx1, Zng1a, Znhit1, Znhit2, Znhit3, Znhit6, Znrd1as1, Znrd2, Zpbp, Zpbp2, Zranb3, Zrsr2, Zrsr2-ps1, Zscan2, Zscan20, Zscan21, Zscan22, Zscan29, Zswim1, Zswim3, Zswim4, Zswim5, Zswim6, Zswim7,
Zwilch, Zxdc, Zyx

Genes annotated directly: confidence 3, BodyMap (179):
Aadacl2fm3, Actr3, Ada, Arhgap45, Arhgdia, Arhgdib, Arl5c, Arl6ip1, Arpc3, Arpc5, Atp5mc3, Atp5me, Atp5mf, Atp5mg, AY172581.10, AY172581.18, AY172581.19, AY172581.2, AY172581.22, AY172581.3, AY172581.7, Bzw1, Calm2, Calm3, Caprin1,
Cbx3, Ccl21, Ccl25, Cct4, Cct5, Cd3e, Cd4, Cd83, Cfl1, Clk1, Cmah, Cnn2, Coro1b, Cox7a2, Cox7c, Cycs, D3ZMS7_RAT, D3ZVW0_RAT, D4A4W9_RAT, Ddx17, Ddx5, Dntt, Dock2, Dstn, Dynll1,
Eef1b2, Eif4a1, Eif4b, Eif5a, ENSRNOP00000041966, F1M520_RAT, Fau, Gimap7, Glcci1, Gmfg, H1f1, H1f4, H2ac20, H2bc1, H3c1, H3c1-2, H3f3a, H3f3b, H3f3c, H4c14, H4f16, H4f3, Hist1h2ah, Hist1h2bc, Hist1h4a,
Hist2h4a, Hist2h4a-2, Hnrnph1, Hspa8, Ifi27, Ifi27l2a, Igh-6, Iglc1, Impdh2, Itk, Laptm5, Lcp1, Limd2, LOC100359951-2, LOC100361180, LOC102550396, LOC103690821-5, LOC684762-2, LOC684762-3, LOC684762-4, LOC684762-5, Lpxn, Lsp1, Lyz2, Mbnl1,
mt-Atp6, mt-Atp8, mt-Co3, mt-Nd3, Nono, Paip2, Pan3, Pclaf, Plac8, Ptprcap, Rac2, Rag1, Ralgps2, Ramp1, Ran, Rbm3, Rgs10, Rhoh, Rn18s, Rn5s, Rnaseh2b, Rpl12, Rpl21, Rpl34, Rpl36a,
Rpl36al-2, Rpl37a-ps1, Rpl38, Rpl39, Rpl41, Rpl6, Rpl7, Rplp1, Rplp2l2, Rps12, Rps14, Rps15a, Rps17, Rps18l1, Rps20-ps12, Rps21-2, Rps24, Rps26l6, Rps27, Rps27a, Rps28, Rps29, Rps4x-2, Sash3, Satb1,
Serf2, Sf3b1, Skp1, Slc7a11, Son, Sptbn1, Srsf1, Srsf3, Srsf7, Ssx2ip, Stk17b, Sumo2, Sumo4, Tbata, Tcf7, Themis, Tmem123, Tomm7, Tp53inp1, Tpt1, Trir, Txn1, Ube2d3, Ubl5, Uqcr11,
Uqcrh, Vdac3, Wdr1, Zfp207

Genes annotated directly: confidence 2, BodyMap (2564):
Me2, Leprot, Map2k4, Tspan32, Csnk2a2, Supt16h, Pias1, Ndufa2, Actr10, Cd274, Oser1, Yipf4, Ranbp9, Mrpl43, Tox4, Stk16, Gmcl1, Serpinb6b, Tomm70, Ccna2, Card6, Map3k2, Rab2a, LOC499823, Abcf2,
Hm13, Ppa1, M0RAE2_RAT, N4bp2, Fcna, Nsd2, Zfp292, Smyd2, Rest, Chtf8, Trib2, Mrps16, Ip6k1, Mrps9, Zfp407, Mterf1, Cct2, Arhgap15, Fam193a, Sit1, Cebpz, Slc7a6, Dok2, Ggnbp2, Hdgfl2,
RT1-CE4, Birc2, Psmd5, Xiap, Fam193b, Uba6, Ctps1, Slu7, Klhl11, Rnf14, Slc25a12, Arhgef1, Smim15, Git2, Tdg, Zfp24, Tra2a, Pmf1, Ino80c, Nt5dc2, Akap9, Impact, Prpf39, Tmem156, Rsf1,
Zfp335, Mapk1ip1l, Thumpd1, Dis3, Cdkal1, Tpx2, Rbm5, Nubp2, Arl14ep, Dpf2, Psmb11, Ly9, Xpc, N4bp2l2, Fcf1, Wdr26, Plxdc2, Ccne2, Ctdsp2, Ddx47, Ep400, Ilf3, Tfdp1, Ftl1, Rbm26,
Tmem165, Ska3, Atg12, Stub1, Epb41l2, Was, Dram2, RT1-CE16, Abi1, Exoc5, Dennd1b, Arfgef1, Dctpp1, Txndc9, Tspyl1, Ift38, Pcnp, Col6a1, Rps19, Lamtor5, Cdkn1b, Impdh1, Nup35, Tspan31, Krr1,
Trmt2a, Haus4, Eif3el1, Luc7l2, Mrps21, Denr, Uimc1, Ctdspl2, Rars1, Aplf, Adcy7, Stxbp2, Btf3l4, Wdr43, Commd6, Eif1ad, Gnl3l, Esd, Ccdc50, Ripor1, Mrpl52, Naxe, Zfp869, D4ADL1_RAT, Kansl1l,
Tmem134, Usp18, Zfx, Adipoq, Rbm42, Cmpk1, Psmd8, Ddx10, Zfp518a, Timp3, Vcpip1, Dctn2, Lamtor3, Herc2, Alms1, C18h18orf32, Skic3, Vps36, Trim30c, Tnfaip8, Cep85, Eps15, Chm, Sugt1, Mpv17,
Crbn, Ano6, Dhrs7, Dnajc14, B3gat3, Aldh9a1, Rnf146, Atad1, RT1-CE5, Polg, Banf1, Romo1, Ppp1r15b, Kcmf1, Chchd7, Txk, Sec11c, Thoc2, Tgfbr1, Zfp868, Adamts10, Cnst, Ahctf1, Psmd12, Klhl9,
Timm8a1, Hypk, Tspan13, Kpna5, Cyb5r4, Dst, Dcun1d5, Twf2, Btf3, Ubr7, Tex10, Arhgef2, Rcc1, Chek1, Myo18a, Adipor1, Cwf19l1, Rab1a, C1qa, Pibf1, Eme2, Def6, Zfr, Gimap6, Chd4,
Csrnp1, Rbm7, Dnajc15, Ifi44l, Khnyn, Fcho1, Rapgef6, Smap2, Man1a2, Colgalt1, Rbm27, Mtmr3, Mis18bp1, B3gnt2, Tbcel, Tbpl1, Tnpo3, Mier1, D4A4L6_RAT, Spag9, Emc10, Phtf1, Tmem229b, Sbf1, Lrrc40,
Thoc1, Cnot9, Mga, Fanci, Hmg20a, Efhd2, Rcbtb2, Sars1, Pak2, Ganab, Skil, Ptar1, Pla2g2f, Adam19, Arb2a, Ivns1abp, Rnf2, Nlrc3, Chuk, Nusap1, Ubp1, Arhgef6, Mrpl34, Ilrun, Il17ra,
Mars1, Stim1, Orai2, Rapgef2, Lyrm2, Q6TXI4_RAT, Hirip3, Nbr1, Ppp4r2, Mtss1, M0R6V5_RAT, Mk1, Coa5, D3ZC89_RAT, Coq9, Stx6, Jmjd8, Fam8a1, Rps6ka3, Eif1ax, Serinc1, Mettl9, Psen1, Samm50, Ptp4a1,
Rdx, Rab35, Ddx1, Zfp644, Rpl28, Slc16a10, Gapvd1, Angel2, Rangrf, Rnf13, Hexa, Tomm40, Igkv2-112l2, Gps2, Mrps22, Pold4, Sharpin, Rab5if, Ipo5, Dpm3, Zmat2, Spsb3, Spg11, Znf740, Avl9,
LOC680227, Snrpe, RT1-Bb, Cenpf, Glrx3, Prkcsh, Hba1, Pim1, Utp18, Fam177a1, Ncaph, Kansl3, Ints3, Cflar, Rcc2, Tmem131, Evi2b, Snapin, Zmynd11, Abcf3, Ctnna1, Prpf4b, Rtn3, Dazap1, Resf1,
Vamp8, Trit1, Aimp1, Zfp664, Rbbp6, Ddx52, Smim11, Rabl6, Entr1, Morc1, Sp110, Brk1, Fgfbp1, Lrig1, Rab5c, Zmym1, Zfyve19, Ppp6r3, Ap1m1, Psmb10, Idh3b, Tmem179b, Nelfa, Nt5c2, Rgs2,
Rcn1, Xbp1, Pkn2, Derl1, Med14, Carhsp1, Sacm1l, Coq8a, Suclg2, M0R9U2_RAT, Clptm1l, Chchd3, Bmp2k, Clasp2, Saxo6, Ttc7b, F7FDC8_RAT, Lrp6, Ctcf, Btaf1, Cdc23, Knstrn, Aim2, Ubash3a, Borcs7,
Jund, Hipk1, Smndc1, Eif4a3, Siral1, Itpr2, Marchf7, Eif3i, Acaca, Parp14, Arid2, Sema7a, Mapkapk5, Rmc1, Pbxip1, Osbpl8, Kif4a, Cidec, Usp25, Scoc, Hdac1, Sra1, Tasor, Otub1, Erp44,
Tcerg1, Cenpc, Ppp2r3c, Npat, Tmem126a, Rrm1, Krt7, Snx25, Ubr4, Arl2bp, Jmjd1c, Rnf220, Szrd1, Chd8, Dek, Fus, Nup160, Sptssa, Esco1, Mlf2, Cd27, Frg1, Spg21, Pik3c2a, Mbd1,
Pwwp2a, Pdcl3, Lrpprc, Cert1, Strap, Emc4, Herpud1, Kdm4a, Capzb, Eif1a, Uqcrq, Elovl1, Poldip2, Trpv6, Clk4, Myo9a, Rwdd4, Gnpda1, Commd4, Ramac, Dctn6, Egln1, Rtf2, Lypla2, Samtor,
Bckdk, Ssu72, Atg4b, Scaf11, Cdca7, Cd2bp2, Mtx2, Clic4, Arel1, Rev3l, Tab2, Rad51d, Nudt21, Ezh2, Naa25, Mat2b, Tor1aip2-2, Ndufa13, LOC100911498, Isca2, Isca1, Oxct1, Vps16, Secisbp2l, Tmem259,
Cd6, Ms4a1, Rag2, Vdac2, Cd101, Mtmr6, Strn, Icos, L3mbtl2, Zfp397, Rap1a, Sap18, Mtfr1l, Abhd12, Spcs3, Spcs1, Arpc2, Aff3, Commd9, Rmnd1, LOC100911110, Copa, Lsm12, Gpatch11, Hsdl2,
Gatad1, Sp4, Rmnd5a, Chic2, Znrf2, Farsb, Syncrip, Dennd4c, Slc35b3, Snrnp48, Iqgap1, Usp1, Trafd1, Smim14, Vps41, AY172581.17, Retsat, Vgll4, Coa3, Dag1, Ndufv1, Cd2ap, Crls1, Stag1, Ik,
Dnajc11, AY172581.21, Clptm1, Hdac3, Phkg2, Mcm3, Ube2t, Raly, Cavin1, Smarcad1, Foxn2, Rae1, Spo11, Stk11, Trmt112, Dguok, Pdcd4, Dynlt3, Kif23, Fam120a, Cpsf6, Rbm14, Sec23b, Pcf11, Zmpste24,
Ankrd17, Ddhd2, Ly6e, S100pbp, Atxn7l3, Gimap4, Ubr3, Mis12, Prc1, Tmem164, Pla2g2d, H2ac1, Utp11, Aurka, Pes1, Pdcd11, Cog2, Tinf2, Mrpl27, Sarnp, Rnf145, Recql, Itga6, Armc1, Mia2,
Man1b1, Zfp217, Ccnt2, Gngt2, Chmp7, Zfp146, Nck1, Nfat5, Mex3c, Irf9, Eps15l1, Sgf29, Acot9, Trappc11, Stat3, Abt1, Smurf2, Cnot8, Ltn1, Naa35, Ndc80, Cnih1, Ap3d1, Iws1, Hat1,
Usp5, Tbc1d22al, Mtmr2, Dctn5, Rpia, Ncln, Zc3h15, Smim10l1, Utp6, Net1, rCG_63270, Zc3h14, Etfb, Nup93, Atl2, Stap1, Gcn1, Commd7, Ei24, Agap2, Ddx18, Ciao2a, Tap1, Tomm34, Tsnax,
Ube2v2, Usp16, Uba1, Zfp110, Ndufs3, Nars1, Taf1d, Tbc1d9b, Tent2, Srsf10, Scyl3, Chmp5, Cd164, Dsp, Psmd7, Sike1, Nr3c1, Wnk1, Fundc1, Cse1l, Wdr7, Cdc50a, Gart, Wwp2, Mthfd2,
Atf4, Rarres2, F1LZY6_RAT, Clasp1, Copg1, Pikfyve, Dgkd, Ptp4a3, Faf1, RT1-CE10, Mcm2, Traf7, Ncbp1, Ascc3, Pam16, Wdr12, Dnajc10, Mbd2, Cds2, Tank, Eml4, RT1-Db1, Nck2, Atp6v1g1, Tfdp2,
Trnt1, Myg1, Zbtb44, Bod1l1, Zfp91, Trim21, Micos10, Adgre5, Tmem176b, Vrk1, Mrpl9, Rpl7l1, Pef1, Trps1, Elf2, Ighm, Gtpbp4, Kidins220, Ufc1, Maf1, Usp14, Cdk2ap1, Trappc8, Nampt, Sh3glb1,
Ttpal, Cd207, Sun2, Prelid3b, Cdca2, Nrip1, Ube2k, Sf3b5, Sucla2, Strip1, Acap2, Setd5, Lrrc47, Afg3l2, Gatad2a, Pagr1, Ruvbl2, Cdca8, Stard7, Commd1, Galnt1, Uqcr10, Mpnd, Tcp1, Ilk,
Uba2, Mutyh, Snrpa, Mtmr12, Wdr82, H2bc21, Zfp26, Vps54, Fkbp15, Ubxn4, Ctnnbl1, mt-Nd4l, Tapbp, Zfp266, Dcaf11, Chrac1, Ppp1r7, Tm9sf3, Chd1, Dyrk2, Cbx1, Selplg, Tbc1d15, Gna13, Bcl2l13,
Fars2, Mrpl48, Aldh6a1, Drap1, C15h14orf119, Rnf6, Nsd3, Pcyox1, Aco2, Rrp36, Tcf25, Stag2, Tab1, P2ry10, Ttc17, Casp8, Ormdl1, Tnip1, Ndufab1, Brix1, Marcksl1, Rhot2, Rbm38, Nrf1, Hnrnpdl,
Relch, Med11, Cox20, Mcm3ap, Uri1, Rps6kb2, Ccdc47, Phf2, Tmem14c, Zfp654, Ccz1, Mrps23, Cdk9, Xrn1, Xpo6, F1LXX7_RAT, Commd3, Ipcef1, Metap2, C12h12orf43, Tmem223, Csnk1g3, Tubgcp2, Tsg101, Mpc2,
Eif1, Uck1, Fbxl20, Fbxw4, Ankrd13a, Vti1a, Thumpd3, Dhps, Cops2, Prcc, Rfc5, Nifk, Ldb1, Hnrnpab, Zranb1, Anapc1, Idh3a, Usp33, Slco2b1, Mrps33, Baz1a, Nmi, Creb3, Ap5m1, Sidt2,
Rn50_1_1359.1, Trip11, Apbb2, Suds3, Brf1, Asb3, Psmc6, Smc2, Tdp2, Ubap2l, Rragd, Ube2s, Fermt3, Exosc10, Ilf2, Parl, Fbh1, Snrpb2, Bcap29, Gpaa1, Slc24a5, Borcs8, Vps37a, Rcor1, Srek1,
Dpp7, Rmi1, Fam91a1, Grap, Ndufb7, Itprid2, Rangap1, Ybx1, Arid1a, Rab1b, Vps37b, Chfr, Unc13d, Myef2, Rb1cc1, Zzz3, Tmed5, Srbd1, Pacs2, Cdc42se2, Fcer1g, Crebbp, Sec61a1, Scand1, Sf3b6,
Ly75, Klhl6, Tnrc6c, Vamp7, Gle1, Brd1, Pmaip1, Gba2, Krcc1, M0RAW8_RAT, Nfx1, Ostc, Ecpas, Gnas-2, Rpe, Parp6, Pop5, Pola1, Ngdn, Gtf2a1, Pdzd8, Bcl10, Ifitm1, Rtel1, Hp1bp3,
Wdfy4, Osbp, Rbpj, Elp2, Nip7, Dmxl1, Cul3, Mea1, Ctsa, Wdr6, Ndufs5, Grsf1, Wdr75, Rabgap1, Kif5b, Mrpl20, Mtrfr, Prkd2, Cab39, Wdhd1, Ssr2, Babam1, Mrpl33, Zc3h7a, Rcsd1,
Abcf1, Ssr1, Ubqln4, Crebrf, Vma12, Ube2l3, Chmp3, Usp22, Ddx49, Cbx4, Agpat2, Wrn, Sft2d1, Klf3, Pfdn4, Ptpa, D4A7B1_RAT, Ankrd10, Spcs2, Topbp1, Abce1, Fam133b, Lpp, U2af1, Larp4b,
Actr1a, Mplkip, Mzb1, Ubd, Kmt2a, Plin3, Anp32b, Entpd4, Cks2, Ttc5, Tacc3, Ube2q1, Tut7, Timm50, Cox17, Ssna1, Rnf139, AY172581.23, LOC102555453-2, Sla2, Serpinb1a, Psd4, Slc1a5, Golph3, Srsf4,
Klhdc2, Vps13a, Nlrp1a, Surf6, Sdhc, Akna, Paics, U2af2, Ints8, Itgb2, Stk4, Skap1, Cmtr1, Ccnh, E2f2, Tspan14, Cnep1r1, Art4, Shc1, Cwc15, Smg7, Mb, Clpx, Arfip1, Tm9sf4,
Tmem243, Ephb6, Iscu, Pkml1, Mrpl42, St8sia4, Haspin, Nbn, Bex1, Adam12, Grap2, Ifi44, Sp100, Ss18l2, Angptl1, Cr2, Srpk1, Ube2j1, Tmem258b, Jade1, Ftsj3, Cirsr, Snrnp25, Zfp638, Msi2,
Lrch3, Wdr33, Inpp4b, Nherf1, Hnrnph2, Khdc4, Atp6ap2, Gbp7, Crebzf, Ociad1, Rcor1-2, Mrpl28, Phf5a, Ccr9, Ttc9c, Ids, Fyb1, Mgat4a, Mrpl16, Cul5, Hmgn1, Tbc1d22a, Sf3a1, C20h6orf89, Ccni,
Gpi, Manf, Gatad2b, Ints11, C17h6orf62-ps1, Bag1, Lgmn, AY172581.11, Snx14, Sfr1, Setd7, LOC499136, Q7TP85_RAT, Alkbh3, Trim28, Dcaf8, Anxa11, Cdc26, Rer1, Mlx, Prmt9, Rbl1, Slc38a2, Pot1, Strbp,
Immt, Vasp, Necap2, Nelfcd, Phf20l1, Pigk, Prdx5, Slamf6, Ahsa1, Sesn3, Setdb1, Kat7, Tmem128, Dcaf5, Usp3, Dgcr8, Anapc2, Secisbp2, Krit1, Setx, Pdcd6, Ubl3, Ifi30, Eif3k, Med21,
Cnot7, Nutf2, Eri1, Snapc3, Apbb1ip, Cnot6l, Fyco1, Lsm3, Smad7, Cmtm3, Aga, Dipk1a, Vps13d, Usp8, Itpa, Usp48, Itsn2, Senp3, Thyn1, Atad5, Zmym5, Taf13, Slc30a9, Ssbp3, Cerk,
Rasgef1b, Cct8, Fbxo3, 2610008E11Rikl, Rnf167, Ppp6r1, Rexo4, Vrk3, Hadh, Emc2, Phyh, Vps35, Med13, Nop56, Papolg, Rnf115, Ddx20, Ube4a, Tceal9, Supt4h1, Lrba, Metap1, Lag3, Thoc7, Pik3c3,
Npm3, Eif1b, Tnfaip3, S100a6, Cyb5rl, Atp5mk, Fbxo11, Ints6, Ubn1, Trpc4ap, Galnt11, Nom1, Itm2a, Cfdp1, Mau2, Hmbox1, Bmi1, Ttc33, LOC102556096, Eif3a, Septin7, Cdca7l, Sf3a3, Zcchc24, Xpo7,
Tbca, Ppp6r2, Jpt2, G3bp1, Ube2e1, Irag2, Klhl28, Ddx42, Shoc2, Emsy, Cebpg, Os9, Utrn, AY172581.5, Ralgapb, F1M5V3_RAT, Mtmr1, Uggt1, Brd8, Glo1, Mki67, Dnajc8, Ypel3, Utp4, Pcbp3,
Brd7, Jarid2, Mak16, Cc2d1b, Pds5b, Polr2d, Mical1, Efr3a, Rbbp5, Pltp, Tmed9, Zmym2, Rbis, Tmem208, Gtf3c3, Ndufa11, Srrm1, Pdcd7, Polr1c, Rbbp4, Etaa1, Phf6, Antxr2, Oxa1l, Zcchc2,
Gars1, Fbxl12, Insyn2b, Ncoa2, Dock11, Hcls1, Trim37, Prcp, Eif3j, Smarcc1, Tnfaip8l2, Eapp, Cmas, Smg5, Emg1, Fbxo7, Mta2, Bub3, Mt1a, Mrpl32, Tmx3, Ppil4, Gimap1, Actl6a, Ctla2a,
Ints14, Orc4, Srp54a, Ppm1g, Dtymk, Cstf3, Vav3, P2rx4, Eif3g, Dnajc3, Nup85, Cdca4, Zyg11b, Itga4, Lemd3, Hycc2, Mbtps1, Zfand5, Spc25, Atp6v0b, Rtn4, Oga, Cep120, Prpf8, Capn7,
Tia1, Rbm4, Pop7, Prr14l, Prpf3, Ireb2, Kmt2e, Kdm4c, Hnrnpul1, Abca1, Atox1, M0RD98_RAT, Cfap20, Sel1l, Prdx4, Rsrp1, Tmem87a, Rasal3, Arpc1a, Bmf, Mrpl21, Wac, C1h11orf98, Med30, Phf14,
Pcbp2, Cul1, Sec16a, Mettl3, Tram1, Sgk3, Ints4, Lyar, Sdr39u1, Nsmce4a, Chst15, Upf2, Tmem50a, Mlec, Rbbp8, Dennd6a, Lamtor1, Sp140, Med23, Nop10, Dnmt3a, Kcnn4, F1M5L5_RAT, Tmbim4, Polr3h,
Bms1, Foxp1, Srebf1, Capn5, Fermt2, Irf2, Ogfr, Med10, Drg1, Mdm4, Ndfip1, Ublcp1, Taf3, Ctnna3, Scd2, M0RDP8_RAT, Ddb1, Rn50_X_0746.3, Rnf7, Dctn4, Mef2a, Ncapg, Prrc2b, Mob1b, Lrig2,
Anxa7, Glrx2, Acss2, Scai, Polr2c, Zzef1, Clint1, Gpat4, Gpr174, Far1, Cbl, Glce, Manbal, Stk26, Luc7l1, AY172581.20, Ube2m, Dpp8, Ermp1, Ergic3, Bin2, Ncbp3, Cggbp1, Lars1, Smarcal1,
Rpa1, Ppie, Kpna2, Fbxo9, G3V8Z5_RAT, Mbnl2, Mapk8ip3, Adss2, Golga5, Eif2ak1, RT1-S2, Bltp1, Cul4a, Vps52, Clic1, Smg6, Nabp1, Map2k7, Ndufs2, Birc5, Srp19, Cdk19, Mnat1, Tmem230, Fem1b,
Smarcc2, Mbtd1, Shmt2, Ifnar2, Ubald2, Ncapd3, Stoml2, U2surp, Ifi35, A0A096MK99_RAT, Brwd1, Slc9a9, Pum1, Rab29, Neil1, Rnf10, Akirin2, Lap3, Bdp1, Fam168b, Wdr45b, Ndel1, Ubxn6, Creld2, Aff4,
Cdk2, Rsbn1, Yy1, Tapt1, Zap70, Sec13, Ifitm2, Tbc1d10c, Bcas2, Ptgr2, Zfp709, Rpp14, Eif3f, Ngly1, Specc1l, Abhd4, Nsun2, Ccl19, Ppil1, Shisa5, Kif20a, Pnisr, Taf2, Snrpc, Sbds,
Ift20, Kpna6, Fibp, Ddx24, Otud5, Slc38a1, Srsf6, Prpf18, Kdm5a, Selenos, Luc7l3, Hint2, Lpar6, Pycard, Gimap8, Timm23, Ccar1, Snx5, Gid8, Aacs, Btbd7, Il2rg, Supt6h, Vma22, Tmem43,
Sdhd, Mtch1, Hnrnpll, Rab3gap1, Rbm22, Aars1, Phip, Dmtf1, Cct7, Dld, Rpf2, Arrdc3, Stt3b, Fchsd2, Sumo3, Erap1, Traf1, Kmt5b, Psmg4, Nasp, Trim35, Aqp7, Carmil2, Crlf3, Sde2,
LOC100360087, Nsa2, E2f4, Lama4, Washc4, Kdelr1, Lef1, Eif3l, Nop16, Usp24, Zfp445, RT1-A, Nadk, Uxt, Ube2d2, Gtf2f1, Zhx1, Ppil2, Katnbl1, Etfrf1, Ube2r2, Nsd1, Eif6, Tom1, Qrich1,
Tax1bp1, Zfp212, Bltp2, Aup1, Vta1, Sacs, Irf2bp2, Bcl7c, Ppat, Ctsw, Mef2d, Dnajb11, Ash2l, Uevld, Bcl2a1, Fam13b, Marchf6, Dennd2d, Echdc1, LOC100912030, Cop1, Narf, Il21r, Zfp68, Pithd1,
Fbxo28, Cct6a, Lcor, Gda, Rnf138, Mrpl18, Zc3hav1, Prom1, Slc25a36, Hnrnpl, Abhd17a, Wdr36, Agps, Txlng, Rpl8-ps7, Nuf2, Atp6v1e1, Nfe2l3, Pcgf3, Tcea1, Ms4a6c, Spopl, Atp8a1, Ube2h, Naa60,
Tsr1, Exoc4, Btn2a2, Ppp2r5c, Pabpn1, Fxyd5, Trim33, Mob4, Tmem41b, Actg1, Taok1, Pi4k2b, Mkrn1, Hnrnpr, Tnfrsf14, Arhgap17, Zfp715, Cenpe, Nlk, Socs1, Ikzf2, Rcbtb1, Btbd1, Trappc13, Fam76b,
Arl6ip5, Bzw2, Mrps7, Abhd2, Hnrnpm, Mrpl37, Ap3s1, Zbtb18, Fbxo5, Slc25a28, Gltp, Zcchc17, Rnf213, Atp6v1h, Yipf5, Rsrc2, Ctsz, Swi5, Pbdc1, Jpt1, Alyref, Cnot1, Agfg1, Nat9, Aff1,
Myo1c, Mynn, Rnaset2, Leprotl1, Ccng2, Cdc14b, Pa2g4, Ankrd44, Ipo11, Gabpb1, Snx20, Zdhhc16, Fam78a, Cox16, Rnf40, Sec61g, Dusp2, Golga4, Casp8ap2, Chd3, Zfp410, Scpep1, Sf3b2, Rrp1, Fxr2,
Gucd1, Cep57, Ikbkb, Mrpl12, Nufip2, Slc20a1, Cyth1, Arhgap9, Rpl37, Ost4, Rad21, Lonp1, Akap13, Dnajc13, Trim17, Cirbp, Mta3, Gtf2h1, Jchain, Msh6, Cep295, Nsmce2, Elk4, Icam2, Ift80,
Smchd1, RT1-CE7, Olfml3, Hapstr1, Lime1, Rnps1, Otulinl, Ttc1, Emc3, Mcts1, Rnf38, Mrps18b, Dhx30, Ipo9, Atm, Zfp317, AY172581.8, Baz1b, Rbm15, Mob2, Prkdc, Sppl2a, Rbm45, Arid4a, Glyr1,
Saraf, Cacul1, Nckap1l, Arhgef3, Cdkn2aip, Ap4b1, Gsn, Nabp2, Smpdl3a, Pank2, Marchf2, Plin1, Phf20l1-2, Casc3, Nosip, Atxn10, Asxl2, Tmed7, Prpf4, Ptcra, Cdc16, Epm2aip1, Ccnl2, Fam89b, Crip1,
Dap3, Cytip, Eri3, Il10rb, Psme3ip1, Tbc1d20, Acin1, Tbc1d10b, Cacybp, Pbrm1, Gng5, Ypel5, Spdl1, Stat6, Rbm33, Cul4b, Ankrd46, Hltf, Odf2, Sipa1, Zfp236, Fmnl1, Mettl5, Cope, Aasdhppt,
Nucks1, Ndufb4, Tapbpl, Bbx, Micu2, Ncstn, Mrpl39, F1M2W3_RAT, Ndufa10, Coq10b, Prpf38a, Racgap1, Sae1, Rnf149, Pck1, Xrcc1, Erh, Krt17, Mcm4, Pfdn1, Tmem106b, Rela, Txndc12, Usp15, Bin3,
Q6QI84_RAT, Tbl1xr1, Prkra, Klhl24, Epsti1, Plekhj1, Rbm39, Sh3bgrl3, Setd2, Snw1, Arglu1, Fyttd1, Pik3cg, Sdf4, Atf7ip, Gimap9, B3galnt2, Parg, Ifngr2, Terf1, Snrpd1, Isy1, Actn4, Api5, Ankhd1,
Tnpo2, Pan2, Bola2, Uqcrc1, Ppp4r1, Prpf38b, Thrap3, Ccdc12, Elof1, Casp4, Esyt2, Ubl7, Polr1h, M0RBP7_RAT, Ppp1r11, Mrpl17, M0R927_RAT, Ankrd13c, Sbno1, Prkcq, RT1-T24-4, Zwint, Hbs1l, Cfap36, Sar1b,
Chtop, Thoc5, Mrps25, Wasf2, Pbx2, Bop1, Hes6, Larp1, Depdc1, Ppih, Pwwp3a, Lsm14a, Akap10, Kat6a, Trbv1, Ccdc174, Reep5, Xpo5, Nfrkb, Larp7, Snx2, Sec22b, H2bc27, Dcaf1, Zdhhc17,
Rnf169, Snrnp40, Usp9x, Rsbn1l, Pip4k2a, Psmd6, Cybc1, Zfp330, Wls, Mrpl54, Polr2b, Ints7, Atg101, Hnrnpul2, Kat8, Srpra, Pnpla8, Selenot, Riok1, Mknk2, Ncapg2, Txndc17, Cep89, Parp9, Zfp637,
Zcchc7, Abcb7, Gmps, Psenen, Washc2c, Mon2, Septin9, 2510039O18Rikl, M0R6W5_RAT, Ythdf2, Med27, Cers2, Fam107b, Fubp1, Trim59, Eif4enif1, Mrpl41, Aspscr1, Zbtb35, Cks1b, Septin6, Cdan1, Txndc5, Xrcc6, Smarce1,
Tbcd, Egln2, Ric1, Appl1, Gnai3, Dnajb6, Map4k2, Ckap5, Gpr108, Ankrd28, Pds5a, Ankmy2, Tial1, Ankzf1, Snu13, Tasor2, Tagln2, Smarca5, Polr2e, Zpr1, Pgghg, Sf3b3, Paxbp1, Fnbp4, Nit2,
Vps13c, Ube2v1, Snx17, Gmnn, Rc3h2, Slc25a39, Inip, Wipf1, Ak2, Med24, Tnpo1, Sec24c, Prpf19, Smc6, Uqcc3, F1LWK7_RAT, Adsl, Lasp1, Mycbp, Erlec1, Sgpl1, Vps11, Slc23a4, Msl3, Tomm22,
Dazap2, Dync1li1, Ndufv3, Trat1, D4A7L5_RAT, Gabpb2, Eif3c, Smdt1, Hnrnpa0, Dnajc7, Arfip2, Spn, Ostf1, Raver1, Polr2k, Pdcd6ip, Kdm2a, Tubgcp3, Kdm3b, Zfp472, Igfbp7, Sypl1, Ppp4c, Srek1ip1, Pmm2,
Gigyf1, D3ZQ01_RAT, Snrpd2, Tmod3, Ing1, Ndfip2, Mtmr4, Dnajc9, Gsdmd, Leng8, Tlk2, Eef1d, St8sia1, Kbtbd2, Usp47, Slc44a2, Rap2c, Rnft1, Ikbke, Dnajc1, Vipas39, Ndufa7, Syt6, Zfp800, Tymp,
Nol7, Sh2d1a, Ect2, Emc7, Ccl17, Fbxl5, Tceal8, Bloc1s1, Epc1, Rnf187, Helb, Slc35a4, Pop4, Sap30l, Pabpc1, Dop1a, Opa1, Bptf, Axl, Cops9, Vps26b, Cib1, Mtrex, Macf1, St3gal4,
Lrrc41, Srrt, Zgpat, Rftn1, Incenp, Sp1, Fut8, Haus3, Gins2, Pank3, Marchf5, Senp6, Eci2, Odf2l, Rtraf, Npc2, Ifi47, Plekhf2, Cxcl16, Ngrn, Fbxw2, Sdf2, Xab2, Timm9, Tiprl,
Sat1, Nsmaf, Slc71a2, Slmap, Zfp729, Bcl6, Ufd1, AY172581.14, Mob3a, Appbp2, Gbp6, Glycam1, Pum2, Cpap, Ikzf1, Ccl22, Pspc1, Septin2, Itfg1, Nit1, Rpl22l1, Cxxc1, Wtap, Hexb, Otud4,
Fkbp5, Ccdc152, Nop53, Atp6v0e1, Chd9, Usp39, Stom, Ranbp2, Taf7, Tmem131l, Commd8, Uhmk1, Stat5b, Mapkap1, Eloa, M6pr, Pfdn6, Ercc6l2, Timm44, Nt5dc1, Capn1, Cops5, Ogdh, Nipa2, Nrros,
Med15, Uhrf1, Vps4b, Ctnnd1, Virma, Sesn1, Wsb1, Gnpda2, Orc2, Zdhhc20, Exosc1, Erbin, Eprs1, Trmt10c, Sin3a, Anapc13, Pdss1, Rrm2l1, Eif2a, Jakmip1, Psmb7, Myo9b, Elavl1, Pkdcc, Shprh

Term: thymus
A glandular structure of largely lymphoid tissue that functions especially in the development of the body's immune system, is present in the young of most vertebrates typically in the upper anterior chest or at the base of the neck, and tends to atrophy in the adult.
Identifier: BTO:0001374
Parent terms: is a lymphoid tissue; is a endocrine gland; part of thorax; part of immune system
